# TG(24:1(15Z)/18:1(9Z)/22:6(4Z,7Z,10Z,13Z,16Z,19Z))

Organism: Homo sapiens
Source: Harmonizome dataset HMDB Metabolites of Enzymes
Set type: metabolite
Association: protein-metabolite associations by manual literature curation
Measurement: association by literature curation

Genes (34):
- APOA1 (apolipoprotein A1)
- APOA4 (apolipoprotein A4)
- APOA5 (apolipoprotein A5)
- APOB (apolipoprotein B)
- APOC3 (apolipoprotein C3)
- APOE (apolipoprotein E)
- CD36 (CD36 molecule (CD36 blood group))
- CEL (carboxyl ester lipase)
- CES1 (carboxylesterase 1)
- CETP (cholesteryl ester transfer protein)
- CPT1A (carnitine palmitoyltransferase 1A)
- CPT1B (carnitine palmitoyltransferase 1B)
- CPT2 (carnitine palmitoyltransferase 2)
- DGAT1 (diacylglycerol O-acyltransferase 1)
- DGAT2 (diacylglycerol O-acyltransferase 2)
- LIPA (lipase A, lysosomal acid type)
- LIPC (lipase C, hepatic type)
- LIPE (lipase E, hormone sensitive type)
- LIPF (lipase F, gastric type)
- LIPG (lipase G, endothelial type)
- LPL (lipoprotein lipase)
- MGLL (monoglyceride lipase)
- MOGAT1 (monoacylglycerol O-acyltransferase 1)
- MOGAT2 (monoacylglycerol O-acyltransferase 2)
- MOGAT3 (monoacylglycerol O-acyltransferase 3)
- MTTP (microsomal triglyceride transfer protein)
- P4HB (prolyl 4-hydroxylase subunit beta)
- PLB1 (phospholipase B1)
- PNLIP (pancreatic lipase)
- PNLIPRP1 (pancreatic lipase related protein 1)
- PNLIPRP2 (pancreatic lipase related protein 2 (gene/pseudogene))
- PNPLA3 (patatin like domain 3, 1-acylglycerol-3-phosphate O-acyltransferase)
- PNPLA4 (patatin like domain 4, phospholipase and triacylglycerol lipase)
- SLC27A1 (solute carrier family 27 member 1)

Link: http://www.hmdb.ca/metabolites/HMDB52091
